Meningioma
Homo sapiens, Harmonizome dataset HuGE Navigator Gene-Phenotype Associations

A central nervous system cancer that are manifested in the central nervous system and arise from the arachnoid cap cells of the arachnoid villi in the meninges. (Human Disease Ontology, DOID_3565)

Set type: phenotype
Association: gene-phenotype associations by automated GWAS curation
Measurement: genetic association by text-mining

Genes (325):
TRAF7, CRP, CLCA1, CASP8, POLG, MASP1, MAL, CYP1A1, RFC1, DHX33, TP53, BICRA, MPG, ALOX15, C4BPB, ALOX5AP, CCL2, SEM1, CCL11, CHAF1A, TNFRSF18, CCR8, ICAM1, SMUG1, MDM2,
SMARCB1, NEIL3, STAT1, CCL13, C1QC, TGFBR2, NCF2, CYBA, GGCT, OGG1, POLQ, REV1, MSH2, HGF, CCL8, PTGDR, STAT6, DEFB119, SCAF4, MUC6, GTF2H1, TICAM1, PON1, NOD2, MBL2,
LY96, SOCS3, GSTM3, PDCD10, NBN, CXCR1, CHEK2, LIG1, NOD1, NOS1, CD209, C5, ACAD11, FANCD2, CYP2E1, ICAM4, MUC7, FCER1G, SECTM1, MYD88, MMP2, TCN2, EPHX1, LMAN1, TDG,
ERCC5, GTF2H5, VDR, TMCO6, CYP1B1, EXO1, DAB2, MTHFR, LIG4, SOCS4, C1QB, NOS3, MUTYH, CCR9, RAD52, FCER1A, PCNA, RECQL4, BPI, GSTT1, IL11RA, DEFB118, NCF4, MBP, MGMT,
SERPING1, CCR4, XRCC2, CYP21A2, KLK2, SELPLG, CCL24, KLK7, PMS2, SOD2, WRN, BRCA2, TLR4, HLA-A, DEFA5, CCR6, SERPINE1, TLR9, AKT1, BRIP1, NOS2, ADAP1, MLH1, C1QBP, CCL1,
CXCL8, NUDT1, CCL26, RAD23B, C1D, CTNNB1, MSH4, ALOX15B, C6, GLS, TGFB1, CBS, RAC2, C1RL, ERCC8, ZNF350, TSLP, SENP3, SERPINI1, HLA-DQB1, CDKN1A, C8G, CCL20, TDP1, MPO,
ALOX12, EGF, HES7, IRAK4, SOCS2, STAT5B, WDHD1, SCNN1A, MTRR, XDH, F5, DCLRE1C, C5AR1, ITGB2, MEFV, FLJ90680, C8B, SELP, LPO, TLR1, RAVER1, UNG, CCR1, LY6G6D, SERPINC1,
CNTNAP1, ALOX5, JAK3, ADAM19, CDKN2A, STAT2, XRCC3, C4BPA, CNR1, TWF1, DEF6, ICAM5, CLCA2, PARP1, CCNH, CXCR2, NAT2, TOLLIP, TNFSF18, TWF2, GTF2H3, CCR7, POLD1, NFKB1, POLI,
ZNF76, CCL18, KLK15, IL17C, RAD51B, MIF, PFKFB2, CD93, RPA3, TIMP2, ICAM2, ICAM3, CHEK1, KLKB1, DEFA6, BLM, DEFB127, CCL7, CCR3, DEFA3, C1QA, CCL5, ABHD16A, TERT, SERPINB3,
POLB, C3, KLK4, IRAK2, CD14, NAB2, FANCL, DEFA4, FAS, PTGDR2, APEX1, TLR6, ATG9B, CD55, C8A, SOCS1, XRCC1, LBP, ALOX12B, ALOXE3, TYK2, FASLG, TLR2, MSH5, NUDT6,
ERCC4, SULT1A1, KRAS, SLC2A11, GSTM1, C7, ALKBH2, ZP1, ERCC2, RPS4XP13, DEFB1, STAT5A, DLG5, C2, ATM, MLLT10, XRCC4, STAT3, INSL3, CDH1, MASP2, SERPINB2, SCGB1A1, APOA2, NQO1,
KLK1, TNFSF9, NIPAL4, HELQ, DEFB126, MTR, IRAK3, OR10J3, FANCA, GPR108, XPC, FCGRT, ERCC1, TRAM1, C9, ALAD, FCGR2A, SOD3, KLF4, ERCC6, CD180, FOXJ2, PTEN, C1S, RAC1,
RAD51, SELE, HLA-DRB1, CFB, TLR10, LTBR, VCAM1, SOD1, CORO1C, CCND1, FGF2, TLR3, NHEJ1, KLK6, GSTP1, HSPA6, NDUFS2, NF2, FCER2, WHR1, RAD54L, XRCC5, CD46, STAT4, ACAA1
